# ATP-dependent protein-DNA unloader activity

Organism: Macaca mulatta
Source: Gene Ontology annotations
Aspect: molecular function
Evidence codes: IEA electronic annotation

Facilitating the removal of a protein or protein complex from a DNA molecule driven by ATP hydrolysis. This can be achieved for example by introducing non-canonical DNA structures or generating torque to directly inhibit a protein-DNA binding interaction.

Genes annotated directly (1):
- WAPL (WAPL cohesin release factor): enables, IEA

Identifier: GO:0140083
Synonyms: ATP-dependent protein-DNA unloading activity; protein-DNA unloading ATPase activity
Parent terms: is a ATP-dependent activity, acting on DNA
